# PMC10530670__F5

Organism: Homo sapiens
Source: Harmonizome dataset PFOCR Pathway Figure Associations 2024
Set type: pathway
Association: protein-pathway associations extracted from figures in published literature
Measurement: association by literature curation

Mesenchymal Stromal Cell-Derived Small Extracellular Vesicles Modulate Apoptosis, TNF Alpha and Interferon Gamma Response Gene mRNA Expression in T Lymphocytes (Pathway Figure Optical Character Recognition, )

Genes (11):
DIABLO, GZMB, APP, CASP2, BIK, CAD, TRA, TNF, FADD, ATM, DAXX

Study: PMC10530670
Link: https://pfocr.wikipathways.org/figures/PMC10530670__F5.html
